Organism: Mus musculus (genes given as human orthologs)
Source: Harmonizome dataset MPO Gene-Phenotype Associations
Set type: phenotype
Association: gene-phenotype associations from phenotyping studies of knockout mice
Measurement: association by various assays depending on phenotype

Genes (12):
ACTG1, ATOH1, CDH23, CLDN9, EYA1, FSCN2, MYO6, MYO7A, PCDH15, PDZD7, TSHR, WHRN

Gene list: decreased outer hair cell stereocilia number
decreased number (or less than the expected 100 or so) of the nonmotile, actin-filled specialized microvilli (stereocilia) normally arrayed on cochlear outer hair cells (Mammalian Phenotype Ontology, MP_0004529)
Link: http://www.informatics.jax.org/searches/Phat.cgi?id=MP:0004529
